# XRCC5 (X-ray repair cross complementing 5) (part 1 of 3)

Organism: Homo sapiens
Source: TFLink, small- and large-scale evidence

Targets (7547):
LRRC40, ZNF185, NECTIN1, HAUS8, IFT122, MAPK8, ETFBKMT, MAPKAPK5, HM13, GUCY1A2, EPB41L4B, PTP4A2, SYMPK, DNAAF10, ZNF169, IKZF2, ZNF714, NAPB, RESF1, ZBTB4, AMDHD1, KAT5, STX7, CARD9, CYTH1,
FOXN2, GDI2, MAPK1, TJAP1, MEX3C, RAB42, CYLD, SLC25A20, MZT2B, DCBLD2, SNW1, SLC41A3, CSHL1, ZNF688, SFI1, AXDND1, MDN1, PRTG, LPIN1, MMP15, HERC3, PTK7, TNRC6A, NAGLU, LARP1,
LAS1L, IFITM1, CUX1, TMEM169, IFT74, PWWP2A, DNAI7, CCBE1, ACTN2, MAP3K6, AMMECR1, MTERF1, N4BP2L1, TUBB8, RAD17, RANBP1, HAPLN1, ZNF148, LZTS2, PHLPP1, UBE3A, C1orf122, ABTB2, ABLIM3, NKAPD1,
NAPEPLD, CIP2A, DCUN1D3, HIBCH, GSN, RMND5B, PCSK1, TANK, PRPF19, CTDSP1, C22orf39, ZNF24, CLASP2, YPEL5, STARD8, SNAI1, E2F3, PRSS22, SPEF2, CLCN2, CENPW, STYXL1, DDX10, CFAP119, EIF1AX,
SLC4A8, MELK, STK3, AP2S1, FAM120AOS, KIAA0319, H2BC13, AIMP2, POM121, CLPB, ERGIC2, MARCHF8, IGF2BP2, CSMD1, CSNK2A2, FBLN1, TCEA2, HMBOX1, PLXNC1, IFT43, ZNF610, DHRS7, MOV10L1, LLPH, ZBTB17,
SUOX, ANK1, PDE4A, DHODH, GINM1, AP1G2, ZNF611, H2AZ1, ZNF134, CAPZA1, SPC25, CHD9, AKAP6, FABP5, CT45A1, VPS41, SLC39A8, ISCU, ZNF548, EXOSC9, FBXO42, CPNE8, SUGCT, CAPN1, NMT1,
SLX9, HNRNPUL2-BSCL2, GPR162, TNS2, BRD7, PPP1R3C, CCDC88A, NUP107, RHOF, UTP4, IPO4, RBM5, MKRN3, TCOF1, HGFAC, YPEL3, CPLX2, APOC2, FZD2, CYP4A11, GKAP1, HOXA6, FANCD2, TRAV13-2, ZNF516,
LAIR1, L2HGDH, PCYOX1L, BIRC2, MIGA1, PRDM1, KNL1, PADI2, COA4, TUBG1, HOXB5, CD80, HMGB2, EIF4E2, ANXA11, GAS7, SPATA12, DDX46, PSMD10, LIN9, BPTF, IFTAP, LRRC28, ATXN7, SERTAD2,
WDR3, TRAPPC14, WDR74, ADAT2, BFSP1, NIT2, KCNJ2, ZNF587B, CDC42SE1, PBK, PDXDC1, ABHD16A, MAB21L4, ARHGEF37, TMEM69, IRAK4, B4GALNT1, SMARCA2, ACSL3, REEP6, TRAV18, USP12, NATD1, ATP5MJ, RHNO1,
TERF1, LCK, TMEM234, TALDO1, CCDC40, RNASEH2C, RAC1, TPI1, MNAT1, AP4M1, SNX29, ISL2, SLIT2, ELP3, UBXN6, SETD5, AFTPH, HCN3, GDF9, GTF3C3, MBD3L1, FMO5, SLC13A4, NDUFB7, RPS11,
NKIRAS2, NCOA2, TP53I3, DDX6, MED18, TAB1, B3GALT6, ABCC12, COIL, DNAJC11, IDE, WDCP, CTSD, ATG10, NSUN6, C21orf58, CDV3, STAMBP, DCP1B, RTL9, KCTD8, YIPF6, ATP10D, PTGES3L, NR1D2,
HOXC5, KDF1, NOP2, SNRPE, PCDHB14, SEMA4C, PYCR2, PCDHGB5, PBDC1, WASHC2C, FAM228B, DSN1, DNM1L, KIFC3, PRKAA1, ANKRD62, OGFOD3, CEACAM1, MEA1, CLCN5, RWDD1, SMIM14, FAM193A, RHOC, GLI4,
AHCYL2, IKZF4, RNF14, L3MBTL1, KCTD11, RPL5, EEF1B2, ENO1, HTR1A, UBE4A, PIP5K1C, PSMB1, ACSM3, NUP54, GLIPR1L2, MED20, PUF60, TBX6, RSRP1, RNF145, SMAD3, CEP70, NGLY1, PPP2R3C, IFI35,
HECTD4, POU2F3, DBR1, SGF29, PTBP1, GTF3A, APOL1, CDC42EP4, BCKDK, NCOA7, MRPS26, PITPNC1, DEAF1, PPP2R2C, COQ8A, TIMM22, ZNF251, TLK1, SLU7, WDSUB1, USP42, BAIAP2, TNFRSF21, METTL16, SNAPC2,
POFUT1, DZIP3, CHD6, TP53I13, ALOX15, MAP2K7, RYK, GFER, SYT7, CFAP54, ARK2N, RALGAPA1, DKFZp434P228, ADAM15, SNX1, PUSL1, DNMBP, MRPS14, GAR1, NRBP1, FXR2, RAD54L, ATP2A2, UMPS, ATP6V1E2,
RUFY4, PSD4, RANBP9, OTUB2, ISM1, TDP1, ZNHIT3, NPC1, UQCRH, FBXO34, OSBP2, MTNR1A, KLF15, DPP9, DPP8, FBXW5, PPP4R3A, SDHAF1, G3BP2, ZCCHC12, PPP3CC, ARHGEF2, ASAP2, ZNF207, ARL1,
TPD52, ABCA4, COMT, SOCS4, RABGAP1, ANP32E, ASGR2, FAAH2, TET1, RAB23, AKR1D1, ZNF32, ZCCHC24, RASSF5, DEK, GNAT1, NFU1, MMP20, VMA22, TMEM68, SYCP2L, SAMHD1, SNX13, ADISSP, POLR2I,
RNF216, THADA, KPNA2, INO80B, C9, SDHD, PCYT2, SEPTIN9, PRDX2, WWC1, BRI3BP, PPP4R3B, TMX3, STK17A, UBE2L6, MNMIP1, SKIC3, SCARB2, SMG7, SDHAF3, MIS18BP1, CEBPA, OGT, RNF157, DECR1,
LIPT1, RBM8A, PDCD6IP, HEY2, DHX33, RPAP2, GBX1, SYPL2, TOR2A, KXD1, ATP2B4, OBSCN-AS1, MALSU1, FIBP, NSMF, AGRN, ZBTB37, ACTR2, EXD1, CNTNAP5, DYNC2I1, ACAD9, INTS7, MCRIP2, UPRT,
ZNF827, FAHD1, WIPI1, ELF1, BCL11B, MCMBP, MBTPS2, HRAS, ERCC1, CHCHD4, RNF126, SHQ1, PDE8A, ANKRD16, MAPK1IP1L, ERC1, KDM2B, DEPTOR, FKBP5, MAD2L1BP, MYO9A, ARL16, VARS1, ZBTB49, SEMA3B,
FBH1, INO80, DPYD, CADPS2, YWHAG, GTSF1, TCTN2, FAM171A2, RHBDL2, MED13L, TMED7, DYNC2I2, UBE2F, IGLV6-57, GDPD1, PCNX3, METTL9, INTS14, MRTFA, MGST2, ASB6, SIRT4, DCLRE1B, PHTF2, RPEL1,
CD2BP2, TAF1C, BTBD16, CAMKMT, GRIN2A, CDK10, AGO2, SORBS1, SFRP4, SLC44A3, PROSER3, ALKBH3, ZNF217, EOLA2, ABCC3, EXOC7, RGS5, LIMCH1, PTBP3, ARL4C, RGL1, CDCA8, HVCN1, TOM1, SIPA1,
BCL2L11, CENPN, NUDCD3, NLRP7, PLCB1, CTC1, MRPS31, GRB2, ADAMTS3, EMC4, NUP43, ZFAND6, TVP23C, WWOX, EIF2B1, COMTD1, CES2, TCF25, RPUSD1, TIMM50, C15orf61, TGDS, YWHAB, ALG10B, ENAH,
MZT1, SIL1, HDAC7, PPP1R12A, TEX2, HIF1AN, BOD1L1, RNF215, UNC50, MICOS13, EDAR, MED16, DST, MYOM1, PCBP1, JAGN1, SACK1D, CNGA1, UTP3, NLN, CAMLG, CANX, RBIS, NDUFB10, GADD45A,
TPD52L2, ANKRD36B, EEF1AKMT2, NBPF19, SPAST, ITCH, RNF207, TM9SF1, OLFML3, LRATD2, TRIM27, SCAF11, STEAP2, EZH1, NUDT6, TUBB2A, CYP4F11, EVL, ANKRD36, ZNF33B, CNTN3, FAM76A, WDR11, INTS15, METAP1D,
ACTL6A, KCTD19, JUN, RAB15, BLOC1S5, DMAC2, BMS1, TPK1, TBL1X, GARNL3, C3orf38, ST6GALNAC2, PPM1G, EME2, HOXA5, GCK, MCM3, ZNF746, MRPL1, ASGR1, TFDP1, MFAP3, TRAK2, HAGHL, HADHB,
ASMTL, DNAJC10, PPAT, TEKT1, ATP6V1G2-DDX39B, CLCC1, NRG4, ZNF205, FITM2, NPW, ZFAND1, LTAP1, S100A16, MRPL54, TNFSF9, SLC35E2A, GSTA4, TRAV13-1, EHD1, MCU, PIDD1, PHACTR2, NCSTN, NOL9, NAE1,
GLT8D2, NXPE3, LYRM4, SCN5A, HMGN3, PMEL, PDGFRB, MOB1A, TMEM79, BBIP1, DOC2A, ZMYM1, DNPH1, SENP7, PCSK7, LHFPL4, CYP51A1, KIF9, TDP2, GCSH, ZNF740, HMSD, FBXO8, THEMIS2, DNAAF3,
FBXO24, FOXN3, PCDH1, MPP1, FAM53B, FHAD1, STARD7, RPS24, HAPLN2, CKAP5, NOTCH2, TBC1D2B, GLCCI1, WDR75, SREBF2, XYLB, LRRC37A3, KLF10, TCF7L2, DMTN, SEC11C, RNF43, ATP6AP1, DNAAF9, MACO1,
DBN1, MRPL20, TEAD4, NAGA, SLC39A13, HTRA2, INTS6, EIF4A3, HARS1, VCPKMT, KCNJ4, SULT1A2, KDM5C, MEN1, CUL4A, LTV1, ABHD1, STARD13, TJP3, PTPN18, SFXN2, KAZN, CCN2, SECISBP2L, XPNPEP3,
REPS1, SPINT2, IFNAR1, DCLRE1A, PIGL, BRCC3, DUSP12, SUFU, BIVM, COX6A1, RGS14, GLRX3, ZC3H12A, ANKRD34A, FBXL20, WBP1, TFB2M, FMNL3, RPS13, KPNA3, EOLA1, PAQR4, SIN3B, RNF139, ARFGEF2,
NAA25, HHATL, SEC61A1, LMNA, TMEM205, CACNA2D4, SPATA2, AP1G1, L3HYPDH, GOLGA3, IPO13, ORC5, MLLT1, PDIA3, C19orf48P, CAMK2G, DNAJB6, DPH7, DNAJC1, AAAS, CALM1, SEH1L, SURF2, USP22, CIMIP2B,
SPAG8, PSMD12, RGPD8, CDK4, RTN4RL1, KLHDC3, ROBO2, TRIM69, GSDMD, SORL1, GRM8, TREX2, TTLL12, PABPC1, DLX4, FDXACB1, CCDC3, AFG2A, FAM193B, MBD4, APC2, CELF5, HAAO, KLF6, BIRC6,
SH3BP5L, CHRNA7, ZNF444, DEFB123, SGSM2, CMPK1, CRYM, ZNF576, CYP8B1, NDUFS4, PRMT2IP, OTUD6B, ZNF398, ERCC6, VPS50, WNT1, SENP3-EIF4A1, PCIF1, ZNF358, PLD1, MARCHF5, GK, POLE2, ROR1, CCND1,
DUSP3, TICAM2, DPH6, SRSF9, PIP4K2B, HAVCR2, CD40, NBPF26, ZFX, FBXL2, TNPO2, FGFR2, PIERCE2, RAD50, DNER, MCAM, FILIP1L, SCNN1B, HSP90AA1, METTL17, MYH9, ZNF280B, YBEY, GSR, PRDM8,
SLC38A11, YY1AP1, SEMA4G, SEC14L1, RAMP1, CYP27C1, FASTKD5, DSP, DEFB133, SF3B5, CRHR2, PPM1F, ARRDC3, MRPL39, BRD2, STAT4, VPS29, PAK1IP1, ZNF79, TMEM64, SMC4, MYORG, TRBV13, IKZF3, MRPS22,
SUPT6H, RUFY2, MBD2, MAP2K4, ASPH, FAM171B, NUP205, OSBPL9, KLHL2, JAG2, ANAPC2, BPNT2, NR2C2AP, SFT2D3, EXOC6B, EMC10, STK17B, FDX1, SPSB2, ALDH7A1, ST6GALNAC6, SMAGP, DLL3, RBM15, TMEM18,
PDAP1, IMMP2L, SULF2, ZNF579, NDUFAF1, TMEM114, KCNAB1, ZCCHC9, PTEN, ERAP1, SFXN5, MFSD8, CES5A, TTC21B, MAP4K5, CREB3, FAABTP, B3GLCT, UNC5CL, CALD1, EPB41L2, ZSCAN4, RTN3, ICE2, DCTN2,
PCP4, DCK, PIH1D2, SCFD1, URM1, ETFDH, PPIF, LFNG, ZMYM5, SEC23IP, TCAF2C, ADAM28, CENPU, TRIM28, CNTNAP2, ABCA3, MKRN2, PPP1R35, OSBPL10, EMC1, GHITM, ZNF766, GOSR2, UBE2F-SCLY, MOB3A,
ZNF319, TAPT1, TMEM82, C17orf67, TNFAIP1, PARP4, EFNB1, ACSL1, NIBAN2, DENND4B, TYW1, NUP50, SNTG1, NIPA1, DDX19A, EAF1, SDCCAG8, RPS20, PIM3, NOMO3, EFCAB14, C3, MED10, MAPK13, TSPAN1,
FAM110A, GTF2B, STOML2, CDK1, HECTD1, DNAL4, STK10, ZNF345, PPCDC, VEZF1, CCNC, EPN3, SMCO4, TBC1D8, NFIA, LIMK2, MT2A, NEU1, MAFA, STT3A, FNDC3B, COMMD2, NOL3, ACAP3, ATL1,
EHD3, DOCK11, CWC15, STK11, MOB4, PFN2, BBS12, TMEM220, ZBTB24, POLR2C, AARSD1, PRNP, PPA1, LRCH4, GNAT2, PIGH, TNNT1, USP48, TTC23, NCOR1, ERCC4, LRRC49, NIPSNAP1, ATP1B1, TRPC4AP,
F2, TLCD1, VPS8, CAPN14, GARIN5A, DENND3, CNOT12, SEPTIN5, MREG, RNF187, ZDHHC22, PHF7, ROMO1, THOP1, RASAL3, CCDC66, PPP1R11, AHI1, C17orf75, GREB1, UBE4B, PER3, PGBD3, MYCN, PSPH,
WDR59, DNAJC8, TRAPPC13, TRAV8-3, PNMT, SEC24B, LSM14B, PHF12, LYSMD2, C11orf65, GHRHR, TBX18, HSD17B10, DUSP11, SIX4, P2RX4, ANKFY1, PPP1R13L, NXN, NADK, TTLL6, SCN3A, EPHX1, OTUD7B, DESI2,
TRABD2A, RFX3, ZZZ3, AP3M1, GRM1, ADGB, CITED1, BCL7B, LDHA, POLR2J, CATSPERG, EIF2S3, POLI, HLF, NUDT13, ZNF528, HPCA, DMTF1, FGFR4, NOL11, TRMT2A, PAK2, G6PC3, ABHD18, ACACA,
MS4A6E, ARHGEF17, FAT4, RPH3AL, MUS81, PLCG2, INKA1, MSL3, FSD1, VRK1, MRPS2, TMEM39A, ANGEL2, EFHD2, PHF6, IGLV3-19, SARAF, S100A2, TMEM259, ARHGAP42, CD55, WDR36, TRIP10, KRT18, PARD6B,
PPP1R37, SLC30A5, DPCD, LTB4R2, NTSR1, POU2F2, GOSR1, SIK2, FGF18, MYL4, PRUNE1, GINS3, SCG5, PPP1R14A, UBE2G2, MRPL38, ZCWPW2, CIITA, NSG2, SMG6, SNX4, TRAM2, C6orf62, KCNT1, PLAC8,
C18orf32, GPD1, TAP2, CTNNBIP1, WEE1, TRBV20-1, OTUD7A, ZNF341, TYW3, RAD9A, CGGBP1, IER3IP1, RPS3A, TRIB3, ZFHX2, RCCD1, IGF2R, ZNF706, AKAP19, ATP5ME, MAGIX, TMEM242, SMIM20, ECPAS, FGF8,
ANKS1B, COX16, TMEM70, HUWE1, MACROH2A2, KLHDC8B, C19orf81, TRAIP, DNAJB12, ZMYM4, COX7A2, DHX8, CFL1, MIDN, CFAP210, DFFB, LIX1, CENPT, SYCP2, RAB39B, PDGFC, TCF7, ZNF839, MEGF8, TMEM186,
APOBEC3H, PON2, SLAIN1, MFGE8, LACTB, UBE2A, COXFA4L3, SBF2, MELTF, CORO1C, MRPS28, YKT6, PRKD1, IFRD2, MROH6, KANTR, FLII, LSM5, TGFA, GRK2, VPS13B, SRSF3, C8B, ZNF410, FDFT1,
SLC29A3, RFFL, PPP4R1, HTD2, ISG20L2, VIRMA, CEP290, SPECC1, TSPAN14, SYP, HMX3, CASKIN2, MARCHF9, MYO7A, LRP1, VPS25, MBLAC2, BET1, TJP2, ATP4A, NCBP2AS2, NUDT18, ZNHIT2, FLVCR2, ZFAT,
FZD5, DUSP1, MRPL50, DHRS12, PHLDB2, PRR7, USP7, ANTXR2, GABPB2, SNRPD1, AARS1, AMOTL1, RARA, ANO10, FCGRT, EPHB6, MGAT4B, ALG6, ITFG2, HSD17B1, EFCAB11, ABCB4, SLC35F1, ABCD1, NOS3,
HSPG2, PLCG1, CCDC77, ATP6V0D2, ERC2, KIFAP3, BORCS8, ACAD8, ACACB, RPL36, ELAC2, CD274, RAP2A, NEMF, DRAM2, NOM1, TFB1M, KLHL17, ZNF620, REEP5, MED21, TRIB2, MTRF1, HDAC6, FEN1,
PDK1, PRPH, ZNF426, RAB18, NR3C1, SAT2, GNAI2, VEGFD, MOAP1, RBPJ, SMAD2, SLC12A1, DPH5, MRPS18C, HSPD1, ATF6, MOV10, SETD1A, FLYWCH2, GABPB1, LRRTM3, IRF5, PIPOX, UBAP1, FBXO38,
ITPR3, TGM5, TRIM25, CSNK2A1, MVP, ANKRD53, TSEN15, PHIP, CMTM3, ALDH3A1, DOK7, NSD2, SRXN1, AGBL3, HSF4, LYRM9, NFATC3, PNRC2, GALNS, SAMD8, AKAP12, ADH5, OXA1L, VWA5A, SYN1,
STX1A, RBM25, C1RL, TPT1, ALDH1L1, ELOVL1, MED12L, AP5S1, CPNE7, MEAF6, PPP1R3E, ARC, CCDC28B, NCAM1, SGMS1, DNAAF4, IL27, ZFYVE1, RND3, ZNF507, RPS27L, FXR1, PSENEN, HMMR, LSM11,
CDKN2AIP, ZNF250, ANKRD37, PHKB, ODAM, MZT2A, MYLK3, OXSR1, POMT1, TMEM216, UEVLD, ZNF451, GHR, SMLR1, ELOVL2, TACC1, MAP3K1, DGKA, KCNH2, CENPK, DGKE, UQCC6, FBXO2, HEXIM2, RAB10,
TMEM102, GMNN, TSFM, MRPL46, PSMG3, CDK18, ADAP1, AIDA, APP, NLE1, GLIPR1L1, TUBGCP5, ZNF438, SUZ12, CFAP57, HSPA5, ZNF709, CREBRF, MBP, PCNX1, TMBIM6, KLHDC2, C1orf74, HARS2, GABPA,
NUP62, SPEG, RRP1, ZFAND2A, AGPAT1, SYDE2, RAB14, CHDH, PIN4, CAB39, ZNF775, DYNC1LI1, CELSR2, SUPT3H, TRIM33, COPS4, EVA1A, MSI2, EEIG1, PPP1R9A, MAGED1, PDS5A, PPP1R3B, KHDRBS3, ESR2,
ACVR1, PLAGL2, HPGD, HAUS6, TLCD3B, GRIN1, NECAB3, CAPS2, USF3, DCXR, TLCD4, ABRAXAS2, CASP3, HADH, NR2E1, NSD3, VRK3, RARS1, TRAP1, RETREG3, SNAPIN, PKN1, TMEM181, MIA3, TYK2,
AP1B1, ZNF488, NOMO1, CLUL1, APBA2, ADRA1A, OARD1, PSMD8, PCBP4, CABLES2, NSL1, PTDSS2, ITGB4, VCPIP1, CCDC9B, SERPINB1, CDK6, VPS37D, AXIN2, ATP5MC3, SCN4B, UPF2, TMED10, PCDHB13, HERC5,
CLUH, TSPAN10, ACCS, TNFAIP3, CHCHD10, DGCR8, POFUT4, PKP2, DHX16, NAA15, IGLV1-51, TRDC, TMC7, PGS1, UBA1, TTC39A, SLC51B, RPS16, LRRFIP2, IFNGR1, DIDO1, PCLAF, RARG, SNAPC1, MTCL1,
KMT5C, CIT, TCERG1, ADAMTS4, ZNF527, HS3ST5, TGOLN2, DENND2B, ATG7, KLHL36, ZNRF1, SMARCAD1, SLC17A6, DRC9, PDIA6, STK4, SLC25A12, AFMID, PPEF1, ANKRD40, LIN54, SLC20A1, VSIR, PFKM, SLC39A11,
TSHZ1, SPATS2, KRT7, OAZ1, TTC8, AKAIN1, DNAJC28, CTNNA1, VAMP1, ESPNL, ITPR1, PRLR, SCD, SOS1, TOR1A, WASF1, CXXC4, NECAB2, DISC1, SHOC2, RIPOR1, NPIPB2, MAST1, KEAP1, ATP7A,
CLCN4, MSANTD2, ANKRD13C-DT, RBM17, EPRS1, DQX1, ERCC6L2, PITPNM1, KCNJ11, TBL1XR1, FUNDC2, FGFBP2, ARHGAP11B, TMEM223, DNMT1, KDM4C, MEMO1, RAD51C, ZMYND11, RABGGTA, HLCS, ZBTB39, NTAQ1, DDX18, GATAD1,
MED23, PCDHGA9, MISP3, FOXA3, SLC27A4, ELL3, SLC33A2, SOCS1, CRK, TFAP4, BAP1, LOC102723971, TGS1, ASL, CCDC61, SERP1, NME4, CYB561D2, SNRPD3, KDM5B, ZNF614, KCTD2, ZSCAN9, SVIP, NOP10,
CDCA5, CMTR2, HSPA1L, NFKB2, KIF5A, GTF3C2, PRKD2, ATMIN, NFIB, BICDL1, LGALS3, FAM241B, HSD17B8, FZD9, SEMA6D, ZCCHC10, NAAA, RBBP5, SPATA33, ZNF593, RIPK1, RITA1, USP14, APAF1, METTL25,
ZMIZ1, CYP2D6, PCGF1, OPRL1, DICER1, INPP4A, ANKRD17, CCR1, DRC2, NPAT, SLC2A4RG, UPK1B, KCNQ2, CUL5, TSR2, RAD51D, SNX3, UNC13A, PABPC4, CCDC7, GPCPD1, PRKAG2, LTO1, ZFAND3, PLAT,
TIPE2, FRMD5, SEL1L2, IFI27, DLL4, PAM, CBX7, GSX1, TMEM208, GPR108, EIF4E, MYLK, MAFK, SMPD2, TTC9C, PHF8, CDAN1, SPTB, ASAH1, LLGL2, PIERCE1, CPSF6, PRTFDC1, CEP104, CDT1,
GNL3, GCNT1, STK40, ETV7, STAU1, FRA10AC1, SLFN12, TDRD9, FRS3, FAM167A, SDC4, MAP3K5, MTLN, ZC3HC1, MED30, ZNF30, TSNAX, INTS1, RFC5, PTPN21, DYNLRB1, FBLL1, ID3, PTPRN, NCEH1,
TOR1B, AGTR1, YDJC, EIF4A1, TOR1AIP2, INTS12, ACAP1, ZSCAN26, PVRIG, PRPSAP2, GPRC5B, TMSB15A, RNF38, EIF4G1, TUBGCP4, KCTD9, SLC35A1, POP7, PCDHB7, GPR158, ENKUR, MEF2D, CENPA, CHADL, RHBDF1,
IFT57, PTGES2, PPHLN1, NPTN, DAW1, BNIP3L, SZRD1, EDF1, POLR3C, SCAMP1, DCAF13, CARS2, PPP1CC, FGFR1, RHCE, MPST, DSCAML1, COA3, ARRB1, FAM111B, BTAF1, CDIPT, CUL7, PSMG2, TTC28,
MTCL2, NECAP2, SNX8, WASF2, MRPS16, ITFG1, SEMA4B, LCP2, FBXL17, KIF21A, PRC1, ARRDC2, ABCB10, HEATR5A, CENPB, SLC35F6, ANKRD20A8P, YIPF1, EDN1, ZNF83, XRCC5, HNRNPU, BRIX1, CDCA7, CCDC117,
PPP6R1, SLC35E1, MRM3, H4C1, TUBA8, AVPR1B, C2orf69, RILPL1, C5orf34, VWA5B2, NMRAL1, ARHGAP28, ZDHHC24, PUS10, THAP3, PPP2R5B, POP5, VILL, DRG1, BAG3, CASC3, RPN2, TRAF6, CHKB, ATG14,
PEX14, ZNF233, RUNX2, TNIK, ODC1, PHAX, VCF1, SVOP, RPS7, GORAB, HFM1, VMP1, VRTN, RUBCN, INO80B-WBP1, LIPA, SAXO6, RAB6D, PI4KB, GRAMD1A, SOS2, PCDHGB1, ALDH1A2, UQCC2, MSRB2,
PRMT1, SCO1, CLP1, HSD11B1L, EIF3F, FAM111A, TMEM267, AP3S2, TPD52L1, MPHOSPH6, POLR3G, NRF1, EEF1AKMT4, PLA2G4C, GLO1, PACSIN2, MRPL3, NCR3LG1, TMEM150A, PICALM, ERO1B, PLEKHA8, AOAH, DMXL1, KMT2E,
NFAT5, DPY19L1, IGLV1-36, RPS19BP1, IRS4, GRM2, DSE, E2F4, MIER3, GAPVD1, CENPM, SNPH, MRPS7, BCL9L, DHX58, PCSK4, AFG2B, SBDS, TNFRSF12A, SLC26A2, TP53I11, TMEM33, NCOA5, PRMT3, HOXB3,
TMEM201, KDM5A, CLASRP, SERF2, NOTUM, PUS7L, RBKS, RBL1, CHLSN, BIRC3, DERA, AIF1L, ITGB7, PGAP2, DOCK8, PGM2, RUNX1, CFAP126, TRADD, HRC, FUCA2, CZIB, PPP2R5C, TMEM135, SHBG,
IL5RA, RPL27A, TXNL4B, GALK2, CYBRD1, SEZ6, LSS, TSPAN33, PNPT1, NFIX, SDF2, ACLY, PLEKHH1, TBC1D12, KIF16B, TEFM, GADD45B, RHBDF2, ZDHHC18, SLC36A3, CIAO3, TNNC1, FBXL4, ERGIC3, ATIC,
SCAND1, CREB5, ASH1L, C4orf36, FSCN1, RAB26, TPH2, PEX26, ENO2, PLLP, ISG20, SPAG16, GEMIN6, NFYC, REDIC1, RANBP6, TRIP12, FOXL1, SH2D4A, ZNF423, EGLN2, NIPAL3, SLC35B4, ALG3, DNM2,
REEP3, BECN1, CDC16, TXNDC11, TST, CSNK1D, NOSIP, H3-3A, STUM, ZBTB33, EVA1B, RAB3C, RPS6KL1, HEPH, IL17RD, WWC3, OSR2, SCHIP1, TRIP4, ACHE, HMGA1, RREB1, MOSMO, IGHV1-24, UNKL,
TRAV17, PISD, RUSF1, PLEKHA3, NOXA1, RAD21, NGFR, SNIP1, SMIM29, PDE6D, RGS3, PCBP2, PSMA1, SAXO2, MAP2, UNC119, IL18R1, TRDMT1, DNAJC18, FNDC3A, CHAC2, UNC5B, ABRAXAS1, ZNF260, CASP7,
EIF2AK4, YJU2, C6orf47, NUDCD2, KLC2, ABCA8, SENP3, VWA8, GABARAPL1, CEP89, RPP40, PTPRR, SLC35A5, CLPX, NOL8, COQ5, BLOC1S3, SFN, ZNF395, SLC2A4, ZNF627, CRTC3, GIN1, MRPS11, SLC16A4,
CYP2R1, PCDHB6, SMIM5, HNRNPF, RBM39, TIMM17B, MSH5, DOCK4, CARD10, TTC14, SPMAP2, SLC11A2, RRAS, DAND5, CDC25B, SPAG9, PGBD5, BARHL1, TSG101, MACC1, KRTAP9-4, POLA1, ZMPSTE24, GLI1, TELO2,
NAT1, CCL27, UBALD1, NUDT19, GRIK4, FAM50B, MRPS24, OCEL1, TRABD, HOXB8, DNAH6, CDC50A, USP19, KCNK12, LMTK2, BEST3, FANCC, TMEM222, AP3M2, FBXW7, DCLRE1C, MAP3K3, TMCO6, HECW1, NREP,
PTK2B, RIT1, TSHZ2, RAB1A, PGBD2, TMC1, OLA1, EPCAM, SLC71A2, TIGD5, ITGA5, IPMK, SLC25A19, WRAP53, ZNF10, DNAJC2, SMAP2, HMGCR, N4BP2, ALG14, SMAD4, FAHD2A, HPF1, NKAIN1, COX18,
CEP97, RC3H2, ADD2, TRAV40, MET, GARS1, RYR1, ZNF362, H2AC25, BICD2, GPRC5C, PHC1, H2AC11, SLC34A2, ENOX2, HRCT1, GABBR2, NF2, PPIH, B4GALT7, RBL2, EMC9, HIVEP2, HK1, DPY19L4,
INTS8, IFT54, TTC19, TRAV8-7, NME6, GGT5, LYPLAL1, CENPO, ATF7-NPFF, DHX37, MRPS23, H2AC4, FOXK2, WDR6, RBPMS, FAM20B, EPS8L1, AXIN1, TAFA2, LIN28B, N4BP1, SYT12, RBBP9, TATDN1, NSUN4,
MSL2, RMI2, CCZ1B, SYNM, TRAPPC2B, HPX, ITGB1, GLOD4, TNFSF13B, ATG9B, MSMP, DYRK4, RMDN3, RBM14, DUSP23, ABTB3, ZNF425, GSDMB, CENPE, RRN3, METRN, RAB31, MCAT, CDK8, SLC24A1,
SYN3, ING3, GPBP1L1, MINDY1, NEK3, SLTM, RAI14, YWHAQ, IGHV1-3, EEF1D, ZBTB40, MPHOSPH10, RPS10, EBPL, TTYH1, CCDC102B, HNRNPR, PREPL, GOLPH3, E2F5, SARDH, EEA1, CCDC85A, CPA6, TMEM41A,
PRKDC, UGDH, LURAP1, MANBAL, SPEF1, ZNF569, UQCRQ, ACBD4, AP3S1, ABHD17A, MATN4, SWSAP1, BMP2, BROX, BYSL, NKD1, FASTK, WDR1, SPRED2, MMP11, BCAP31, SLC25A23, RNF115, C1orf174, TTC21A,
SRPK1, C4orf46, ZAR1L, AKAP7, POLR2H, COMMD9, SPTLC2, APOBEC3C, SPAG1, PIP5K1B, NBR1, SOCS5, RASSF4, IER2, BAD, SGO2, SH3RF2, MIF4GD, JAM3, KIF1B, TAOK1, GXYLT1, ARPC5L, SRP19, MYOM3,
ARL2-SNX15, PTGR1, HS6ST1, TM4SF1, KLHL23, HBQ1, DRAM1, CNST, GUCD1, TSSK3, DNAJC25-GNG10, ACTL8, FAM187A, TBC1D5, TSPAN4, CENPS-CORT, GORASP1, UBE2N, BRPF3, C1QTNF5, REL, CSTB, LAMC1, UBE3D, WDTC1,
TMEM266, IPPK, PLEKHM3, EID2, LOXHD1, SLC39A14, ZNF609, ANKRD11, ZBED8, PDGFB, L3MBTL3, LONRF3, AKIRIN1, PKD2, TOMM40L, DNMT3B, VAMP8, CDK5RAP3, TBX4, TOMM34, GPR157, MTA1, TRMT1, CCAR1, TGFB3,
ELOC, MYL12B, CDKN1A, CGRRF1, CAPN7, EPHA3, VPS36, EIPR1, SNX18, SNAPC4, IFT56, ZBTB11, SEC22B, SOX9, EXT2, BBS9, GANC, PERP, TRIM21, ZNF707, CLPTM1, RBM48, PLAA, MUCL1, PDIA5,
IGFBP3, APTX, WRAP73, ADO, SYCE3, RBSN, DEFB121, GH2, APOOL, CASP4, DISP3, ZNF112, STARD9, PPME1, CDC42BPA, FUNDC1, FKBP8, ERBB2, MIOS, PAK6, SCGB1C2, ADK, IFT25, LPAR1, NRIP3,
CYP4V2, MARCHF7, CHST8, ILK, GGA1, ANKRD46, TANC1, HOXB4, NPY1R, ALG12, INPP5E, GFAP, NUDT12, ZC3H7A, LHB, ZNF107, MYO3A, GMIP, LMAN2, FBF1, GVQW3, LHFPL5, CFAP74, CA1, F12,
SUPT5H, CCNJL, TRMT112, APBA3, POGK, ZNF483, MTREX, LMX1B, NKD2, KAT2B, STRN, KRT10-AS1, CEP112, SLC25A37, ANGPTL7, FLRT3, UBE2K, FBXO33, PTPA, TBC1D25, TRIT1, ST7L, TRIM22, NRP2, PGRMC2,
ACE, ZNF354A, PPM1H, SHKBP1, FRAT2, ZBTB22, MLXIP, WIZ, FIRRM, ZSCAN20, AGO3, ACO1, IDH3A, KRTDAP, ULK1, MRAP, CCNB1IP1, EIF2B3, FGD4, TBX10, G6PD, DPP7, HNRNPUL2, IQCN, SLC35B3,
MRPL28, MKNK1, RAD23B, ALDH2, USP49, RNF141, NFATC2, AMBP, SCAMP5, PXN, DAPK3, SMTN, MRPL11, MX1, DENND4C, TNFRSF19, TUT7, PXK, GGA2, ASB3, STAR, IFT38, SCN9A, RGS19, YAE1,
CLU, ZNF703, ZNF786, PCDHB9, RNF6, MTA2, SEC14L5, TSC22D2, GNE, MECR, PRSS27, ADRA2B, BCORL1, SLC7A6, CAPN2, ITGB3BP, TMEM140, ZNG1A, ATRAID, EPHB4, SNX33, TIMM21, MAEA, GET4, CREBZF
